small nuclear ribonucleoprotein complex
Gallus gallus, Gene Ontology annotations

A ribonucleoprotein complex that contains at least one RNA of the small nuclear RNA (snRNA) class and as well as its associated proteins. These are typically named after the snRNA(s) they contain, e.g. U1 snRNP, U4/U6 snRNP, or 7SK snRNP. Many, of these complexes become part of the spliceosome involved in splicing of nuclear mRNAs. Others are involved in regulation of transcription elongation or 3'-end processing of replication-dependent histone pre-mRNAs.

Identifier: GO:0030532
Synonyms: small nuclear ribonucleoprotein; snRNP
Parent terms: is a Sm-like protein family complex; is a nuclear protein-containing complex; is a ribonucleoprotein complex
Child terms with annotated genes: U7 snRNP (5); spliceosomal snRNP complex (54); 7SK snRNP (2)
Aspect: cellular component
Evidence codes: IEA electronic annotation

Genes annotated directly: part of, IEA (7):
SNRPF, SLU7, SNRPD2, SNRNP200, ARFGEF1, SNRPA1, SNRPGP15

Further genes annotated to more specific terms (53):
- A0A8V0XAG1
- A0A8V0YUS2
- AAR2 (AAR2 splicing factor homolog)
- CFAP410 (cilia and flagella associated protein 410)
- EFTUD2 (elongation factor Tu GTP binding domain containing 2)
- FAM179B (family with sequence similarity 179 member B)
- HEXIM1 (hexamethylene bisacetamide inducible 1)
- HTATSF1 (HIV-1 Tat specific factor 1)
- LARP7 (La ribonucleoprotein domain family member 7)
- LOC112530002 (U4 spliceosomal RNA)
- LOC121108097 (probable ATP-dependent RNA helicase DDX23)
- LSM10 (LSM10, U7 small nuclear RNA associated)
- LSM11 (LSM11, U7 small nuclear RNA associated)
- LSM3 (LSM3 homolog, U6 small nuclear RNA and mRNA degradation associated)
- LSM4 (LSM4 homolog, U6 small nuclear RNA and mRNA degradation associated)
- LSM5 (LSM5 homolog, U6 small nuclear RNA and mRNA degradation associated)
- LSM6 (LSM6 homolog, U6 small nuclear RNA and mRNA degradation associated)
- LSM8 (LSM8 homolog, U6 small nuclear RNA associated)
- LUC7L (LUC7 like)
- LUC7L2 (LUC7 like 2, pre-mRNA splicing factor)
- LUC7L3 (LUC7 like 3 pre-mRNA splicing factor)
- PDCD7 (programmed cell death 7)
- PHF5A (PHD finger protein 5A)
- PPIH (peptidylprolyl isomerase H)
- PRPF3 (pre-mRNA processing factor 3)
- PRPF4 (pre-mRNA processing factor 4)
- PRPF40A (PRP40 pre-mRNA processing factor 40 homolog A (S. cerevisiae))
- PRPF6 (pre-mRNA processing factor 6)
- RAB33A (RAB33A, member RAS oncogene family)
- RNPC3 (RNA binding region (RNP1, RRM) containing 3)
- SART3 (squamous cell carcinoma antigen recognized by T-cells 3)
- SF3A1 (splicing factor 3a subunit 1)
- SF3A2 (splicing factor 3a subunit 2)
- SF3B1 (splicing factor 3b subunit 1)
- SF3B3 (splicing factor 3b subunit 3)
- SF3B4 (splicing factor 3b subunit 4)
- SF3B5 (splicing factor 3b subunit 5)
- SF3B6 (splicing factor 3b subunit 6)
- SNRNP35 (small nuclear ribonucleoprotein U11/U12 subunit 35)
- SNRNP40 (small nuclear ribonucleoprotein U5 subunit 40)
- SNRNP48 (small nuclear ribonucleoprotein U11/U12 subunit 48)
- SNRPB2 (small nuclear ribonucleoprotein polypeptide B2)
- SNRPC (small nuclear ribonucleoprotein polypeptide C)
- SNRPD3 (small nuclear ribonucleoprotein D3 polypeptide)
- SNRPE (small nuclear ribonucleoprotein polypeptide E)
- SNRPN (small nuclear ribonucleoprotein polypeptide N)
- TSSC4 (tumor suppressing subtransferable candidate 4)
- TXNL4A (thioredoxin like 4A)
- U2SURP (U2 snRNP associated SURP domain containing)
- USP39 (ubiquitin specific peptidase 39)
- ZMAT2 (zinc finger matrin-type 2)
- ZMAT5 (zinc finger matrin-type 5)
- ZRSR2 (zinc finger CCCH-type, RNA binding motif and serine/arginine rich 2)
